# sensory perception of chemical stimulus

Organism: Gallus gallus
Source: Gene Ontology annotations
Aspect: biological process
Evidence codes: IBA biological aspect of ancestor; IEA electronic annotation

The series of events required for an organism to receive a sensory chemical stimulus, convert it to a molecular signal, and recognize and characterize the signal. This is a neurological process.

Genes annotated directly (1):
- A0A8V0XNW2: involved in, IEA

Genes annotated directly: involved in, IBA (4):
CNGA1, GNAL, CNGA2, CNGA4

Further genes annotated to more specific terms (253):
A0A1L1RLD5, A0A8V0WZT1, A0A8V0X0G8, A0A8V0X0K4, A0A8V0X0L0, A0A8V0X0S9, A0A8V0X203, A0A8V0X226, A0A8V0X261, A0A8V0X282, A0A8V0X2A0, A0A8V0X2C2, A0A8V0X2F5, A0A8V0X2H5, A0A8V0X2M6, A0A8V0X2Q0, A0A8V0X2T0, A0A8V0X303, A0A8V0X312, A0A8V0X3A8, A0A8V0X3C6, A0A8V0X3E5, A0A8V0X3H0, A0A8V0X3I9, A0A8V0X3J1,
A0A8V0X3J4, A0A8V0X3U3, A0A8V0X403, A0A8V0X4V3, A0A8V0X4W0, A0A8V0X4Y6, A0A8V0X4Z3, A0A8V0X4Z5, A0A8V0X516, A0A8V0X554, A0A8V0X582, A0A8V0X595, A0A8V0X5E3, A0A8V0X5J0, A0A8V0X5P0, A0A8V0X5R0, A0A8V0X5S2, A0A8V0X5S6, A0A8V0X5V2, A0A8V0X5W8, A0A8V0X659, A0A8V0X661, A0A8V0X6A6, A0A8V0X6M6, A0A8V0X6V2,
A0A8V0X6V7, A0A8V0X6W6, A0A8V0X726, A0A8V0X770, A0A8V0X7A2, A0A8V0X7R5, A0A8V0X7W4, A0A8V0X809, A0A8V0X847, A0A8V0X869, A0A8V0X875, A0A8V0X887, A0A8V0X8D1, A0A8V0X8F7, A0A8V0X8I1, A0A8V0X8J4, A0A8V0X8L7, A0A8V0X8S2, A0A8V0X949, A0A8V0X961, A0A8V0X979, A0A8V0X9B9, A0A8V0X9I8, A0A8V0X9M2, A0A8V0X9R0,
A0A8V0X9S8, A0A8V0X9Y0, A0A8V0XAA0, A0A8V0XAA7, A0A8V0XAB7, A0A8V0XAB8, A0A8V0XAD4, A0A8V0XAE9, A0A8V0XAF5, A0A8V0XAH7, A0A8V0XAK9, A0A8V0XAP7, A0A8V0XAQ8, A0A8V0XAS7, A0A8V0XAT6, A0A8V0XAZ1, A0A8V0XB02, A0A8V0XB13, A0A8V0XB25, A0A8V0XB75, A0A8V0XB84, A0A8V0XBD8, A0A8V0XBE3, A0A8V0XBG0, A0A8V0XBJ7,
A0A8V0XBN1, A0A8V0XBN6, A0A8V0XBP1, A0A8V0XBQ6, A0A8V0XBT8, A0A8V0XC55, A0A8V0XC75, A0A8V0XC86, A0A8V0XC99, A0A8V0XCA4, A0A8V0XCE0, A0A8V0XCG6, A0A8V0XCH8, A0A8V0XCI2, A0A8V0XCM9, A0A8V0XCQ7, A0A8V0XCS6, A0A8V0XCU4, A0A8V0XCX6, A0A8V0XCZ3, A0A8V0XD31, A0A8V0XDG1, A0A8V0XDH8, A0A8V0XDJ3, A0A8V0XDM0,
A0A8V0XDP5, A0A8V0XDY8, A0A8V0XEE3, A0A8V0XEE9, A0A8V0XEG9, A0A8V0XEL1, A0A8V0XEU6, A0A8V0XF47, A0A8V0XFA8, A0A8V0XFX9, A0A8V0XG61, A0A8V0XIY4, A0A8V0XJH9, A0A8V0YAN8, A0A8V0ZIJ3, A0A8V1AG29, ANO9, ASIC2, CALHM1, CALHM3, CD36, COR1, COR2, COR8, COR9,
FFAR4, GNAT2, GNAT3, GNG13, GPR148, GUCY2D, LOC100857541, LOC100858353, LOC100858457, LOC101747503, LOC101748538, LOC101750836, LOC101751605, LOC107049037, LOC107049066, LOC107049210, LOC107053361, LOC107056251, LOC107056257, LOC112530804, LOC112530829, LOC112530840, LOC112530854, LOC112530880, LOC112530888,
LOC112533538, LOC112533554, LOC121106487, LOC121106936, LOC121107666, LOC121107780, LOC121107931, LOC121107933, LOC121107948, LOC121107965, LOC121107978, LOC121107979, LOC121107983, LOC121107989, LOC121107996, LOC121107999, LOC121108000, LOC121108003, LOC121108014, LOC121108017, LOC121108021, LOC121108026, LOC121108041, LOC121108045, LOC121108048,
LOC121108709, LOC121112323, LOC121112367, LOC121112377, LOC121112379, LOC121112380, LOC121112382, LOC121112390, LOC121112396, LOC121112397, LOC121112398, LOC121112401, LOC121112410, LOC121112730, LOC121112761, LOC121112765, LOC121112771, LOC124416961, LOC417291, LOC419080, LOC427948, LOC428119, LOC428816, LOC429721, LOC429798,
LOC768958, LOC769317, OLFR3A, OLFR6, OR1052, OR10A7, OR14J1L67, OR4S2, OR51M1, OR52B2, OR52B2L, OR52L1, OR52R1, OR5AP2, OR5AS1, OR5I1, OR8U1, OR9Q1, PKD2L1, RIC8B, RTP2, SLC24A4, TAS1R1, TAS1R3, TAS2R40,
TAS2R7, TRPA1, UBR3

Identifier: GO:0007606
Synonyms: chemosensory perception
Parent terms: is a sensory perception
Child terms with annotated genes: sensory perception of smell (236); detection of chemical stimulus involved in sensory perception (243); sensory perception of taste (16)
